GO term: positive regulation of ribosomal protein gene transcription by RNA polymerase II
Species: Schizosaccharomyces pombe
Database: Gene Ontology annotations
Description: Any process that increases the frequency, rate or extent of the synthesis of RNA from ribosomal protein genes mediated by RNA polymerase II.
Identifier: GO:0060963
Synonyms: positive regulation of ribosomal protein gene transcription from RNA polymerase II promoter
Parent terms: is a positive regulation of transcription by RNA polymerase II; is a regulation of ribosomal protein gene transcription by RNA polymerase II
Aspect: biological process
Evidence codes: IMP mutant phenotype

Genes annotated directly (4):
- fhl1 (DNA-binding forkhead transcription factor for ribosomal proteins Fhl1): involved in, IMP PMID:38051102
- ifh1 (TOR signaling pathway transcriptional corepressor Ifh1): involved in, IMP PMID:38051102
- sfp1 (transcription factor Sfp1): involved in, IMP PMID:38051102
- tor2 (TORC1 serine/threonine protein kinase Tor2): involved in, IMP PMID:37913773
